T cell, Prostate, Prostate Cancer
Mus musculus, CellMarker 2.0

Cell Ontology: CL:0000084
Papers: MAP3K7-IKK Inflammatory Signaling Modulates AR Protein Degradation and Prostate Cancer Progression. Cancer research 2021 (PMID 34158377)
Tissue: Prostate
Condition: Prostate Cancer

Marker genes (1):
- Cd3e (CD3 antigen, epsilon polypeptide): reported as CD3; experiment (PMID 34158377)
